Organism: Rattus norvegicus
Source: miEAA, GO Annotations indirect mature

microRNAs (3):
- rno-miR-181c-5p
- rno-miR-199a-5p
- rno-miR-27a-3p

microRNA set: nitric oxide production involved in inflammatory response (GO:0002537)
